Organism: Homo sapiens
Source: Harmonizome dataset GO Biological Process Annotations 2015
Set type: biological process

Genes (10):
- ISL2 (ISL LIM homeobox 2)
- RUNX3 (RUNX family transcription factor 3)
- NTRK2 (neurotrophic receptor tyrosine kinase 2)
- HAND2 (heart and neural crest derivatives expressed 2)
- POU4F1 (POU class 4 homeobox 1)
- ETV1 (ETS variant transcription factor 1)
- RUNX1 (RUNX family transcription factor 1)
- HOXD10 (homeobox D10)
- HOXD9 (homeobox D9)
- ONECUT2 (one cut homeobox 2)

Gene set: peripheral nervous system neuron development
The process whose specific outcome is the progression of a neuron whose cell body is located in the peripheral nervous system, from initial commitment of the cell to a neuronal fate, to the fully functional differentiated neuron. (Gene Ontology, GO_0048935)
Link: http://amigo.geneontology.org/amigo/term/GO:0048935
